FAM192A
Homo sapiens, miEAA, miRTarBase mature

microRNAs (16):
hsa-miR-1976 hsa-miR-181d-5p hsa-miR-181b-5p hsa-miR-1343-3p hsa-miR-181c-5p hsa-miR-3194-5p hsa-miR-6742-3p hsa-miR-26a-1-3p hsa-miR-6783-3p hsa-miR-6858-3p hsa-miR-939-3p hsa-miR-181a-5p hsa-miR-6852-5p hsa-miR-186-5p hsa-miR-26a-2-3p hsa-miR-4279
